Organism: Homo sapiens
Source: Rat Genome Database disease ontology annotations
Evidence codes: EXP inferred from experiment; IAGP association of genotype and phenotype

Genes annotated directly (1):
- XBP1 (X-box binding protein 1): EXP from CTD; IAGP from ClinVar | susceptibility, IAGP from OMIM

Disease: Major Affective Disorder 7
Identifier: DOID:9006048
Synonyms: MAFD7
Parent terms: is a bipolar disorder
